Organism: Rattus norvegicus
Source: Rat Genome Database disease ontology annotations
Evidence codes: ISO sequence orthology

Genes annotated directly (1):
- Pde10a (phosphodiesterase 10A): ISO from OMIM; ISO from ClinVar PMID:25741868

Disease: striatal degeneration 2
A multiple system atrophy characterized by hyperkinetic movements, mainly chorea, resulting from dysfunction of the basal ganglia that has material basis in heterozygous mutation in the PDE10A gene on chromosome 6q27.
Identifier: DOID:0060998
Synonyms: ADSD2; striatal degeneration, autosomal dominant 2
Parent terms: is a multiple system atrophy; is a Striatal Degeneration, Autosomal Dominant
